# Positive Regulation of Establishment of Protein Localization (GO:1904951)

Organism: Homo sapiens
Source: Enrichr library GO Biological Process 2026
Set type: genes annotated to a Gene Ontology biological process
Resource: http://www.geneontology.org/

Genes (30):
ANK3, PRNP, TCAF1, CEP135, MIEF1, CCT6A, CHP1, CPAP, ERBB2, ITGB2, ITGB1BP1, CEP120, TREM2, C2CD5, TCP1, KCNB1, CEP295, MIEF2, ITGAM, WRAP53, AKT2, CIB1, TNF, MTCL1, HRAS,
PDZK1, TCAF2, CORO2B, CEMIP, FYN
